# Nucleotide excision repair

Organism: Homo sapiens
Source: HGNC gene groups

Members (18):
DDB1, RPA4, MMS19, LIG1, RPA3, RAD23B, GTF2H1, XAB2, DDB2, GTF2H5, RPA1, GTF2H2, GTF2H3, GTF2H4, MNAT1, RAD23A, CETN2, RPA2

Further genes annotated to more specific terms (10):
ERCC5 ERCC8 ERCC6 XPC ERCC3 XPA ERCC2 POLH ERCC1 ERCC4

Identifier: HGNC group 1269
Child terms with annotated genes: Xeroderma pigmentosum complementation groups (XP) (8); ERCC excision repair associated (ERCC) (7)
